WDR48 (Homo sapiens): relations recorded in MSigDB transcription factor motif sets

WDR48 has its expression controlled by ATF2; E4F1; EGR1; EGR2; EGR4; ELK1; GABPA; GABPB2; SP1.